# E_bx_

Organism: Drosophila melanogaster
Source: ChIP-Atlas target genes
Method: ChIP-seq peaks within 1 kb of the transcription start site, averaged over public experiments; at most 1,000 genes are listed

Genes ranked by mean peak score (1000):
ORY, mthl14, E(bx), Tsp42Ea, CG30159, sowah, Dis3, Rrp5, CG17883, c12.2, c12.1, trbd, dmt, CG17683, bcd, CG1354, Nipped-A, Pde11, CG15160, Spt20, Pomp, l(3)80Fj, CG6073, CG34130, nemy,
CG18011, mRpL13, CG10602, CG15025, CG3358, CG31729, lace, Taf1, Tim17b, CG6621, Ilk, Trmt112, dre4, Ubc6, CG31279, CG41128, CG9902, ovo, CG3626, CG17746, CG13430, BORCS7, CG9344, CG42354, RabGGTa,
CG33502, CG32857, CG32500, OXA1L, mus301, Setx, Gbeta13F, htk, Srp54k, Gen, CG46302, CG40439, zpg, Rexo5, Hacd2, CG5674, ast, S, unc-5, Np, TER94, LysB, RIOK2, GlnRS, CG7692,
Fntb, CG3548, ATPsynF, CG40228, ush, CG42446, CG17931, CG10038, Rab26, Pc, Prosalpha5, beta-PheRS, mats, Nop56, CheA56a, CG30122, Ltn1, CG9300, Mfe2, QIL1, mRpS11, Ns1, vtd, CG8675, Atox1,
r-l, dmrt93B, CG10600, Fancd2, mago, Tmtc3, Mpcp2, CG43246, CG11902, CG10669, CG11964, CG10357, RNASEK, CG11788, CG10444, Caf1-180, Cyfip, Fkbp39, lin, Set2, Pgi, CG1998, CG12236, CG14561, Sar1,
RpS10a, wcy, CG4949, CG4612, Brca2, Spt, CG8243, TfIIEalpha, CG3009, sgll, CG2993, Claspin, eIF3d1, RpL30, ro, T48, Galphai, Dbp80, Rop, Ras64B, CG41099, Pglym78, CG11882, Nelf-A, CG3337,
atms, stw, Pms2, CG44088, Vta1, CG7970, smg, PolrMT, CG5087, CG14339, vig, LysRS, Hecw, Eaf, TM4SF, LeuRS-m, Dhc64C, AlkB, Uch-L5, Jarid2, Alg-2, CG33217, GILT2, Nubpl, yrt,
Tak1, PAN2, AIMP1, CG32301, msl-1, CG10336, Socs36E, CG17681, CG3040, Etf-QO, lute, Ulp1, EDTP, PDCD-5, MED10, Hsc20, Git, Elp2, Ythdc1, CG12010, THADA, Hers, CG10417, Nup44A, ACC,
rno, mri, Rpp20, COX6B, CG33932, CG18809, CheB93b, mthl15, me31B, trc, RpL38, CG32221, Top2, CG10026, CG4293, Appl, Tpst, CG46311, dco, Fitm, AlaRS-m, Fis1, lds, CG10445, park,
Targ3, Ets97D, PhKgamma, CG2656, CG14610, grsm, Spc25, Abl, garz, CG8841, CG12547, eIF2Bepsilon, Ocrl, CG11360, Ets96B, CG5805, CG42340, CG3918, Rabex-5, pps, Dip-C, ClpP, CtsL4, mEFTs, Dhc36C,
Gyf, CG8861, betaCOP, CG2082, Mat1, CG6345, CG2790, CG12851, VhaM9.7-c, CG17544, mRpL1, CG9626, PolA2, CG31064, CaMKII, Lac, CG5359, RpL15, Spf30, Eaf6, dmpd, pzg, CG12974, CG30380, CG30379,
CG5676, CG3107, CG31798, Ptpmeg2, dod, trx, nxf4, cos, Dhx15, MtnA, CG8500, p23, gus, Eh, CG8306, Glo1, CG3651, P5cr-2, CG5823, CG18766, p47, CG33096, CG33095, hpo, CG15120,
CG8728, CG30020, FAM21, CG11180, FBXO11, Sap-r, RpL7, Ripalpha, CG6479, tau, cta, ec, CG5056, CG40191, Scm, Dh44, Hr39, CG31626, csw, pico, Nup205, sxc, stc, CG13917, Rab2,
Mob4, stmA, CG17486, velo, Osbp, CG8950, Mov10, CG13707, CG13192, Sbds, Gprk1, CG5913, spir, sub, CG10931, Orc4, Hr96, EMC6, CG12849, CG6966, Npc2b, Lamtor2, CG30120, CG44403, Clamp,
Teh2, Tbc1d15-17, CG11617, CG12617, CSN6, CG9630, Ube4B, His4:CG33909, His4:CG33905, His4:CG33903, His4:CG33901, His4:CG33889, His4:CG33887, His4:CG33885, His4:CG33883, His4:CG31611, His3:CG33866, His3:CG33863, His3:CG33860, His3:CG33857, His3:CG33854, His3:CG33851, His3:CG33848, His3:CG33845, His3:CG33842,
His3:CG33839, His3:CG33836, His3:CG33833, His3:CG33815, His3:CG33812, His3:CG33809, His3:CG33806, His3:CG33803, His3:CG31613, vlc, Lkb1, CG9588, Ugt316A1, Sfxn2, Skp2, CG1103, tty, fliI, esc, CG4282, CG30096, Nnk, CG6420, CG31522, CG14244,
Abd-B, crok, CG6583, Gnf1, ERp44, CG3632, Sos, CG16888, bsf, Ntf-2r, tun, Not1, CG8249, Nt5c, cold, Ipk2, mts, Rack1, Septin4, CG4678, timeout, CG34308, woc, Rlip, alc,
MFS3, CG8788, CG44286, CG32409, su(Hw), Polr2I, Ppt2, alpha-Cat, Tlk, Rala, CSN3, CG11456, Gss2, Gss1, Vps11, CG5510, CG13306, Mgat1, CG43308, tzn, CG3698, CG6254, Elp5, CG1275, WASp,
CG11444, Maf1, IntS3, CkIIalpha, Jasper, CG15528, CG31021, CG2246, CG10254, CG15517, CG7785, Mgtor, ATPsynB, Bre1, jagn, alt, CG7655, RpS28a, Mgat2, Axn, CG13689, mkg-p, CG9107, Tpt, CG13667,
TfIIA-S, Fkbp59, Fdx2, CG15012, Pli, E(var)3-9, CG11975, Bx, CG11050, CG8611, Sec8, Unc-76, CG16903, mRpL15, CtIP, Caf1-105, CG11777, His3:CG33830, His3:CG33827, His3:CG33824, His3:CG33821, His3:CG33818, NAT1, CG3662, IntS14,
CG5080, Klp98A, HisRS, CG6470, hiw, ND-B18, Snx16, CG4984, CG4975, Cdk2, CG1965, CG1105, CG30291, Rbpn-5, CG13912, CG8435, RpL21, ND-B14.7, CG6791, hppy, CG17490, Cdc14, Sf3a1, Irc, CG10321,
car, Grip84, Unc-115a, rl, ABCD, Ufd1, NaPi-III, CG5273, prd1, HisCl1, shot, CG7120, Pgant6, Shrm, Smyd4-4, SkpB, agt, CG34299, RpL23A, Cnx99A, CG43693, unc, CG15445, Fbxo42, CG3045,
spag, DnaJ-60, CG42568, tos, nrv2, RpL5, ORMDL, MED1, Khc, CG33017, Iswi, CG33672, Mvk, fl(2)d, CG13339, Svil, RpL22, Naa20A, MKP-4, Slmap, CG33465, Sans, SCCRO3, brun, CG2614,
beta-Man, CG5721, Mvd, grau, CG9346, dia, aux, Rhau, CG31516, Polr1H, scny, Sirt4, CG4119, brv3, Pi4KIIIalpha, CG8089, CG7544, RpS29, step, CG1416, CG6023, mahj, PTP-ER, gudu, CG5149,
put, His4r, Lhr, Bap55, PolI, vas, solo, TfIIS, CG14657, kkv, CG1172, Ranbp16, CheB93a, Nulp1, LanB2, superdeath, Alg13, twit, Spn, CG42495, wuho, Top3beta, BubR1, Vps16A, TrpRS,
pll, TfIIA-L, CG43367, CG34313, CG32832, CG31743, Socs16D, CG7881, Tsc1, Spn88Eb, Mau2, GatB, Vha55, Snx3, CYLD, tou, pds5, Mppe, Sfmbt, CG5439, CG43925, UQCR-C1, CycC, CG3808, Tsp86D,
SelR, CG31886, kune, CG9776, fs(1)N, DAAM, UQCR-Q, CG5214, CG17734, LSm7, BuGZ, nonA, Vha68-2, IM18, Eglp1, CG43209, CG10332, CG31683, CG18858, CG32473, RanGAP, Hs2st, shakB, Taf12, Ho,
CG4854, CG4424, asl, Eph, tko, Uba1, CG43072, sigmar, l(2)dtl, InR, mRpL53, CG33155, AGO1, Rubicon, fidipidine, csul, mldr, Rpt4, CG33453, Tim23, CG14645, Ref1, l(3)psg2, Polr2F, Fam92,
Gbeta76C, CG8765, RpL17, vap, CG12698, conv, Sps1, CG31687, hrm, CG1344, Wee1, Dlg5, CG4970, cno, CG12986, Lipt2, CG14650, Sbf, bug, Diap2, CG34345, wgn, CG17528, atl, kri,
S6k, JMJD4, Sf3b1, Nle, CG13896, CG13088, IFT52, COX5B, bs, RpS11, Rpt6, CG5886, CG14545, CG15650, orb, Cdc16, Rpt5, RanBP3, dsd, Tusp, Rcd5, CG11593, CG6454, CG5746, HIPP1,
CG3634, SPoCk, CG5767, CG34005, Rca1, ana2, CG13751, cyst, CG9801, Nasp, eIF4G2, CG33111, CG7137, Mul1, mRpS30, d4, Paf-AHalpha, Meltrin, dikar, primo-2, primo-1, Argp, CG34253, eIF4E6, CG1951,
RhoBTB, Ide, Ipp, CG5877, mdy, Toll-7, PIG-Wb, Gk2, GluProRS, AP-1sigma, LTV1, Gp150, SP, Orc1, Rtf1, smash, htt, smo, CG17078, Syx7, Vang, waw, bbx, alph, PlexB,
px, pre-mod(mdg4)-O, pre-mod(mdg4)-N, pre-mod(mdg4)-AA, CG11362, Nup188, CG13148, RpS15, CG4927, CG31041, mRpS14, Naa15-16, CG32533, CG10232, Sec71, CG6153, CCT4, Mfap1, Alp1, Gycbeta100B, Acadvl, prage, Adar, Arp2, PIG-M,
NC2alpha, CG42381, CG42380, CG42379, wkd, Fancm, MrgBP, RpS30, Cul1, aus, CG12159, Sec24AB, CG15877, Tapdelta, mu2, Cnb, Yif1, CG6425, mtSSB, Lnk, CG34054, 4E-T, CG6005, CG14286, CG14285,
Ipk1, Dso2, PICK1, IFT43, CG4174, CG31637, CG13380, rdgBbeta, CG6766, Srrm234, SMC1, Hsp68, CG7974, Ggamma1, Pka-R1, CG3618, Spt7, CG15814, CG32816, CG4896, sktl, Lap1, CG32547, Agps, Naa80,
MED6, obe, Trissin, Yeti, RhoGEF3, Ns4, Amacr, bbc, CG8516, Usp39, CG7322, CG9018, ACXD, Polr2H, Khc-73, CG11247, CG10465, CG7509, CG14232, CG14230, msk, Arp3, Su(fu), Arp1, CG31347,
sw, Chchd3, l(2)34Fd, Rab14, brat, BTBD9, Atg8a, CG18418, DJ-1alpha, hng1, Isha, Phs, ND-MLRQ, CG2924, CG31759, Gyg, CG44245, Sap47, SmD2, CG18048, Tango9, Kpc1, CG42542, Cdk12, DIP-iota,
SCCRO4, Pex23, CG8818, CG8569, gek, enok, CG4611, CG10674, CG13949, goe, SerT, PIG-Z, CG45069, SCaMC, Nipped-B, CG13248, caly, Lipt1, CG44242, CG42837, CG34396, stau, Spn55B, NHP2, cmb,
CG1544, CG33230, CG13926, ABCB7, eIF3b, Patronin, nrv3, CG6282, CG5989, tral, sti, mRpL47, Kdm3, CG8176, lectin-28C, moi, Tgs1, Polr2D, Oli, Ada2a, CG14609, CG42814, CG42813, DPCoAC, CG5180,
Myd88, Ccm3, CG6136, galectin, Eip75B, CG33170, CG33169, myo, Wsck, CG13692, CG11885, Ufl1, CG1943, Cisd2, Brd8, CG30286, Tsp42Ee, Tsp42Ed, Su(Tpl), Prp3, Mi-2, ric8a, Wbp2, CG10948, CG43291
